HP_MELENA
Homo sapiens, MSigDB 2026.2.Hs, Human Phenotype Ontology

Melena. The passage of blackish, tarry feces associated with gastrointestinal hemorrhage. Melena occurs if the blood remains in the colon long enough for it to be broken down by colonic bacteria. One degradation product, hematin, imbues the stool with a blackish color. Thus, melena generally occurs with bleeding from the upper gastrointestinal tract (e.g., stomach ulcers or duodenal ulcers), since the blood usually remains in the gut for a longer period of time than with lower gastrointestinal bleeding. [https://orcid.org/0000-0002-0736-9199]

Exact source: HP:0002249

Members (23):
- ACVRL1 (activin A receptor like type 1)
- APC (APC regulator of Wnt signaling pathway)
- ATRX (ATRX chromatin remodeler)
- BMPR1A (bone morphogenetic protein receptor type 1A)
- CD109 (CD109 molecule)
- CDKN1B (cyclin dependent kinase inhibitor 1B)
- CDKN2B (cyclin dependent kinase inhibitor 2B)
- ENG (endoglin)
- F8 (coagulation factor VIII)
- F9 (coagulation factor IX)
- FAH (fumarylacetoacetate hydrolase)
- GP1BA (glycoprotein Ib platelet subunit alpha)
- GP1BB (glycoprotein Ib platelet subunit beta)
- ITGA2 (integrin subunit alpha 2)
- ITGA2B (integrin subunit alpha 2b)
- ITGB3 (integrin subunit beta 3)
- KIF23 (kinesin family member 23)
- MEN1 (menin 1)
- PTEN (phosphatase and tensin homolog)
- RACGAP1 (Rac GTPase activating protein 1)
- SPOUT1 (SPOUT domain containing methyltransferase 1)
- SREBF1 (sterol regulatory element binding transcription factor 1)
- WAS (WASP actin nucleation promoting factor)
